Regulon: WRKY24 binding targets
Species: Arabidopsis thaliana
Database: Plant Cistrome DAP-seq (O'Malley et al. 2016)
Family: WRKY
Product: WRKY DNA-binding protein 24
GEO sample: GSM1925695
Assay: DAP-seq on native, methylated leaf genomic DNA
Peaks: 7303
Target rule: peak summit from 1,000 bp upstream to 200 bp downstream of the gene start

Genes with a peak near their start (2829):
AT1G45180, AT5MAT, AT2G03810, NDB2, AT5G62720, AT5G57535, AT5G23820, ACA1, AT2G01790, AT1G51620, STP4, AT5G06990, SOG1, AT2G28990, AT1G45170, PUB12, AT3G18790, GLIP5, CYP96A4, SDR3, AT1G02620, MIPS1, AT5G41290, AT3G54780, AT5G39770,
AT3G15240, PLL5, U2.2, AT1G67120, AT1G05575, ALPHA DOX2, AT1G67540, ANL2, TAF4B, AT2G03821, PIRL2, AT5G59330, AT4G21700, CPK23, AT1G70810, AT1G60380, CYCD2;1, AT1G56180, AT4G27190, AT5G40595, AT1G23201, NIP3;1, AT1G67635, ERF53, GUT2,
AT1G71530, AT3G61390, ADS2, TOC34, AT3G58200, AT3G04250, AT1G02475, AT2G31410, AT2G19460, AT3G19900, AT5G54860, AT1G29160, AGD13, AT3G58770, NDT1, AT3G57700, AT3G10250, SUVR1, AT2G33930, AT5G11140, AT3G59470, AT4G34150, AT3G47550, AT5G10820, AT3G50210,
AT4G02325, HEMG2, AT1G69900, AT1G51370, PLC1, AT2G35410, AT1G69450, ATG8G, CEF, AT2G33960, AT5G45760, AT1G53660, AT3G05390, AT1G51380, ATHAL3B, AT4G32360, ABCB27, AT5G44330, UGT84A2, AT1G10040, TRX2, AT3G02790, AT4G19865, AT5G14210, AT2G35830,
EMB2766, LDOX, AT1G01115, AT2G33847, UKL2, AT5G09270, AT5G25970, ZAT11, AT2G20270, AT2G04500, AT3G58310, AT3G04545, AT5G01350, AT5G47980, AT5G11500, AT2G41810, AT4G16190, AT5G59930, AT1G55450, AT2G40920, AT3G26950, AT2G32110, AT3G62840, AT3G02960, AT3G17140,
AT1G26930, MRPL11, AT2G33280, AT3G14740, RHM1, AT1G61270, LUL3, AT3G13525, AT1G15885, GLIP4, AT3G48420, AT5G42740, TRX-M4, AT1G43680, DRIP1, AT5G55610, RLP4, AT5G66790, TRX5, SIEL, AT3G63050, AT1G53633, AT1G17450, AT5G54062, TGG1,
PSY1, AT2G03010, UXS6, AT2G45850, AT2G39420, AT4G36960, AT4G18670, AT3G59570, AAC2, CKB3, AT3G61300, CYP81D3, AT5G41670, SD2-5, AT1G15540, EMB2788, AT2G18010, RAPTOR2, AT2G10965, AT1G67340, RHS19, AT4G37180, MAPKKK5, AT5G66490, TRFL10,
AT5G53910, AT1G29290, AT5G59500, AT3G60700, AT5G42325, AT3G50337, AT5G02890, TIF3H1, AT1G49032, AT1G76070, AT3G60370, AT1G15450, AT3G01830, ACLA-1, AT1G15530, AT1G30780, AT5G22690, AT4G18000, AT5G19670, AT2G09795, AT1G55690, AGP11, AT5G63168, AT1G24405, AT4G26380,
CPK31, AT2G45406, AT3G15130, AT1G28930, AT4G08450, RBL6, MPK2, PLC9, AT5G10830, AT1G36970, MYB120, AT3G53235, AT3G50180, NUDT5, AT3G05540, AT5G08520, AT1G75163, AT1G65850, AT1G30750, NAC001, AT1G57906, AT1G61480, ECA2, AT1G15410, AT4G20000,
AT1G74780, AT1G13470, AT3G29034, AT1G04390, AT4G38350, NAC044, AT5G48660, AT3G16117, AT4G17215, AT5G43211, AT5G04730, AT2G46380, AT5G13400, HAP6, MYB2, AT3G43402, EC1.3, AT2G03000, STOP1, RTL1, WDR5b, BAM7, AT1G55830, CNGC3, AT1G77290,
AT4G24780, AT4G22840, AT5G22680, AT3G01961, AT1G69980, P5CS2, AT3G46360, FRK1, AT4G28160, RTFL11, AT1G12030, RBOHD, IDN2, ABCI12, RPL12-C, AT3G03700, AT2G29995, AT4G27840, AT1G28710, AT5G03495, CXE13, AT5G24610, AT1G69250, AT3G17152, SAUR21,
ABCB11, AT3G45180, AT1G74448, NTT1, AT3G57480, AT3G62080, 3BETAHSD/D1, AT4G14280, AT3G54680, AT3G27930, RHD3, AT1G67620, MLO12, AT5G10530, AT1G50603, AT5G51680, AT5G63490, AT1G51820, scpl16, AT1G70185, SEN2, AT1G04171, AT2G31810, AT5G05300, AT4G27640,
AT1G58050, AT1G48220, LEA14, OTP86, BBX30, AT5G63180, AT5G06660, BPS3, AT5G44585, AT2G36260, AT1G55928, AT2G20830, GMD1, AT2G31345, LOV1, AT2G47820, GASA1, AT1G05020, AT5G42420, WRKY25, AT1G19380, AT1G61370, TTL3, PCFS4, AT4G21140,
AT5G05400, RRP41L, SETH2, SDR5, AT2G45620, AT1G52720, UBA 2, AT4G22620, AT2G33390, YUC8, CRK31, AT3G57640, RLP51, AT5G04760, BPEp, AT2G33900, WRKY42, AT3G17410, AT1G62250, RABH1d, AT5G60750, AT5G24040, AT5G38210, AT1G10180, AT5G63900,
SOL1, AT5G51300, ATPMEPCRC, AT5G46070, TET4, PUB14, ENODL9, AT3G49400, AT1G53710, AT4G32460, AT5G65490, AT1G30755, MSRB8, ACX1, AT5G51180, AT5G25450, AT5G01980, EXPA23, ALF5, AT2G32220, AT1G12451, SIP1A, AT3G43890, SLY2, AT1G74370,
MED10A, AT1G75900, SYP121, AT1G28810, AT5G28000, AT4G32680, AT4G36945, AT5G63200, AT2G36255, AT1G48070, PMI15, AT5G09345, AT4G33100, AT1G54450, AT1G25360, AT1G64385, AT3G56030, AT5G20050, AT3G52520, GSTU10, ABCB12, AT4G03965, AT5G52530, CCOAMT, AT1G08210,
AT2G28390, GLR2.1, AT1G78530, AT5G53110, AT4G18465, AT4G18205, AT2G32340, LOX3, AT1G78560, AT3G16300, OCT2, AT5G56480, AT5G57400, AT2G02060, GK-1, AT1G63740, AT1G09370, AT1G30720, AT4G31760, ALA2, AT3G50845, AT5G25930, AT1G65845, AT1G76780, TOM22-V,
PRS2, AT1G72870, NSL1, AT3G62220, AT1G02360, iPGAM1, AT1G21281, AT3G48237, AT5G10540, AT5G10560, AT2G04115, AT5G52970, AT3G46850, AT1G53360, AT4G24130, AT3G44060, AT4G24290, iqd2, LHT7, AT1G51890, PHT1;9, AT2G33780, AT1G27890, AT4G26288, TAG1,
RCD1, AT4G15070, AT5G18370, AT1G10340, RAP2.10, AT5G40080, AT4G19460, NDL2, AT5G40855, MYB102, AT5G06540, AT2G33793, RAP2.7, AT2G28450, AT4G23440, AT1G48640, AT2G33910, AT3G23160, AT3G16120, AT3G48205, UPS1, AT1G68180, SLP1, AT4G01516, AT2G44820,
AT3G29010, UGT73B2, AT2G05140, AT4G16195, HR4, AT4G36510, AT1G64500, AT1G49930, AT2G44220, PROPEP3, FUR1, AT2G30060, AT1G23440, AT5G37380, ALPHA-VPE, AT5G59070, AT4G27852, AT1G30550, AT3G49410, AT5G15740, CPC, AT1G27020, XTH13, AT3G11825, DAR6,
ELF4-L4, ALDH22A1, WRKY29, PUB23, SEF, ERCC1, AT3G02320, PSD2, AT3G60540, AT1G77655, SYN4, TCP20, WAKL5, AT3G47670, AT4G23515, AT3G48240, AT4G03020, MYB107, AT1G62010, AT3G06890, AT5G27010, HAL3A, AT1G66900, AT1G55840, emb1967,
J3, AT3G01400, AT1G53366, PDE149, LCR39, AT3G45390, AT1G69430, RABA1e, AT3G21352, PEX19-1, AT2G41970, AT5G17262, AT2G38255, AT5G53486, AT2G47200, AT3G13335, RTFL13, AT1G61730, AT2G06025, AT2G35250, OTP87, AT3G09480, HB24, GalAK, VGDH1,
AT4G00905, CB5-E, MVD1, AT2G29340, AT5G49680, AT4G18900, MIR845a, SULTR1;2, CAD1, AT3G26440, MMD1, AT5G15070, AT2G30000, AT2G18110, SR1, PSBW, AT2G04860, bZIP2, AT2G35200, DREB1A, AT1G61470, AT5G16700, AT5G13360, AT4G10220, AT1G08350,
AT1G67920, AT1G08900, AT3G11420, AT5G54370, AT2G34810, AT3G20430, LPPepsilon1, LCR63, ACO2, SYN1, HR3, AT4G01960, AT1G78190, AT3G13950, AT1G28400, AT3G01202, AT5G11880, GH9B16, CPK33, RABA5a, AGL81, AT5G48280, AT2G22650, YDA, AT1G72060,
AT1G15400, AT3G14880, AT1G27695, FUT4, AT2G08986, AT4G20770, AT3G09000, AT3G01730, EDA16, AT1G74790, SYP123, AT5G25820, VCL1, EMB1290, AT4G31875, AT5G63500, RABA6b, AT4G25390, AT3G62200, GSA1, AT4G13540, PGR5-LIKE A, PLDGAMMA1, AT1G51790, TBL1,
AT2G01818, AT5G54760, SDH2-3, AT1G28790, AT2G03020, AT3G01880, AT2G14290, HB17, AT5G55560, AT3G22250, DL1C, AT4G13955, AT2G07180, AT1G76440, AT5G27490, LOG4, AT5G10890, ANN5, AT3G47100, HSL1, AT4G16162, AT1G28800, AT3G45690, AT1G44160, AT1G16930,
CRK5, AT4G40065, AT1G05675, ICK6, AT1G26773, EMB2816, NAS2, AT4G20430, PRA1.G2, CYP81K1, AT3G21338, AT3G09060, PTAC15, VPS35C, AT1G17010, AT3G17920, AT1G35537, AT4G38820, SUVR2, AT4G24050, CERK1, AT1G58055, ISU1, AT3G22030, FBH1,
AT3G23171, AT1G17600, JAZ1, AT1G76550, ABCB24, RPS6, WOX4, AT1G60340, AT1G53370, AT1G16225, AT5G05310, AT2G26240, LECRKA4.1, AT5G52140, AT4G30490, AT5G61560, AT2G46915, AT1G17610, GRXS13, GATL2, TBL21, AT5G41280, AT2G25355, AT3G13500, RLP5,
RKD3, AT3G46430, BSK10, EXPA7, FEY, AT5G01130, AT4G02830, AT1G33475, HB-7, AT1G72290, AT5G55350, VMA10, AT2G46494, AT1G53625, CSLA02, AT4G09770, PAP7, AT4G33420, AT5G33330, OCT6, TPR13, AT1G15610, LPPepsilon2, AT1G59910, MYB50,
AT1G79130, AT2G26370, INT3, AT1G57700, ILR2, AT1G11240, AT1G03030, AT5G12340, AT1G22810, AT2G42170, AT3G59070, CRK25, AT5G44660, LACS3, GSO1, AT1G73970, AT1G28750, AGD1, AT1G05450, AT4G00810, AT1G65500, AT2G41835, MPK17, PEN3, IQD25,
I-2, CDI, AT1G64850, RALFL30, HSP23.6-MITO, AT3G12910, RALFL21, CLV1, AT1G24062, AT3G20850, AT5G17970, AT2G40990, CYP71A21, AT5G45480, DCP5, SS3, AT5G55060, AT4G03260, CP1, AT5G19390, AT3G18450, CP12-3, AT5G06480, AT5G62260, AT3G04540,
MIR168b, VRN5, SIGA, Pol{lambda}, AT2G35910, AT2G23700, AT1G27330, BIR1, AT5G03390, IIL1, AT1G73875, AT4G16500, PWP2, AT3G54070, AT3G01513, U12, WAKL2, CGL1, AT2G18162, AT5G06560, AT1G03650, AT4G15563, AT3G02610, AT3G56060, BXL3,
SPI, AT5G26270, AT4G16800, AT5G66910, AT2G15830, AT1G28310, AT4G26940, WRKY19, AT4G08850, AT5G39580, AT5G39000, PPC1, AT3G12100, SCN1, AT5G66270, AT2G44760, WRKY15, AT3G42970, AT5G03010, FH8, AT2G33950, AT1G16670, AT5G16810, AT5G15260, AT2G31800,
ADT1, AT2G15780, TET13, SRF5, AT1G31090, AT1G05577, AT5G54720, AT1G10745, MC7, ARSK1, AT5G10605, AT2G04070, AT1G55200, HA7, AT5G39581, AT4G22030, OPT1, AT1G64840, AT3G02315, AGP30, AT5G10690, AT1G28860, AT5G37980, AT5G23535, AT3G41979,
AT1G09410, AT1G72125, AT4G18460, DMT2, PTAC3, AT3G62630, AT5G54700, AT1G36640, UF3GT, LYK5, AT1G72860, AT2G45434, Cand6, BIA1, MYB3R-3, YSL4, BSL1, emb2739, CRR22, AT5G08480, AT1G14390, SUS1, AT3G19320, AT5G48605, CYP71B7,
AT3G51075, AT2G47210, AT4G22530, AT5G28210, AT5G59410, AT5G50030, AT1G70209, AT1G71730, AT4G12090, XGD1, AT1G29670, AT4G28706, LSM3A, EP1, PLL2, AT1G53163, FDM1, AT1G25570, RHS12, LOG2, AT2G13665, DREB2C, AFP1, AT3G33187, AT3G57540,
CRK6, AT1G10900, AT1G30580, AT2G29790, RIN3, AT3G09410, PUB17, LHT2, ENODL22, DABB1, AT2G45500, AT3G58720, PERK8, AT5G51730, AT5G37240, AT1G51823, CHX16, IDL1, AT3G51360, CER2, LPD1, AT1G26470, AT5G42830, BZIP60, PEX11D,
AT3G13437, AT2G47690, MEA, AT3G51340, AT3G27150, AT1G23830, AT5G59680, AT2G22280, LSF1, FLS1, AT4G38545, WRKY7, MYB25, AT5G02670, AT3G06620, AT3G48570, AT3G46690, AT5G14430, AT3G09490, AT1G26420, AT4G33910, SRS2, AT2G42110, AT3G03670, AT1G10490,
AT1G65481, RLP15, LCR12, HAE, SYP42, MEE39, AT2G42350, AT1G56140, OFP4, AT2G04090, AT3G61560, AT4G34730, AT3G04590, AT1G12150, AT1G80831, DIN9, AT1G21528, AT1G32720, AT5G43755, LHCA2, AT1G10585, GLR1.3, SEP1, EXO70B1, PYRB,
AT1G61460, GAMMA CAL2, AT5G51800, AAT1, AT2G32295, AT4G03440, APM1, CRK14, AT1G20875, SYP112, AT5G11220, AT5G55131, CYP705A12, AT3G02420, AT3G12410, AT3G12900, AT1G33930, AT1G35340, AT1G14820, NF-YC7, AT5G62150, CYP59, EXO70H2, AT2G40010, AT2G39415,
CYP76C7, FLS4, NPR3, AT1G55460, AT3G14140, ELF4, NAC102, MEE66, AT5G22560, BME3, AT4G01735, OBE1, CYP705A2, AT2G26360, AT3G15534, RTFL12, AT3G28490, ARI15, AT3G60420, MPK15, AT3G63380, AT3G59780, AT1G73325, AT1G51805, AT3G23175,
AT2G15555, SMP1, AT2G41945, AT4G14815, AT3G17780, WNK3, CYP81D7, AT2G34330, EMB2719, SCPL12, AT1G13480, SEC1B, AT5G61660, AT4G16510, AT1G11370, SVL2, AT5G29210, AT2G24735, AT4G32970, VAMP725, CYP96A13, LEA, AT5G62770, GLR2.3, ADSS,
emb2746, OGG1, AT5G11360, EDA18, AT5G14030, CHX9, ICK3, DEL3, USP, ARF2, AT3G32047, VPS45, AT3G17770, BIK1, RLK1, AT3G09430, AT3G22690, AT5G20060, AT3G62330, MLO14, SZF1, TBL45, AT1G22570, AT5G21090, CRK26,
AT5G51400, WRKY12, AT4G09780, AT3G15357, AT4G01245, AT4G30380, AT5G16940, AT4G35500, AT3G63360, AT2G30560, CHIA, AHP5, ATCS, AT1G70000, IRX15-L, AT1G71740, AT5G61260, AT4G16141, AFO, AT4G29260, AT5G57820, AT1G64830, AT2G39540, AT2G28270, NRPB12,
AT1G78010, AT2G20760, AT5G19290, AT2G33710, AT4G24160, SYP131, CYP705A22, PAT1, TT2, PERK9, LOG5, AT1G22403, AT5G67020, AT2G25650, AT1G75710, AT5G40690, VSR5, AT4G09775, AT1G33880, AT3G26240, AT4G13720, ROPGEF5, LCR36, BGAL17, ERO1,
QSOX1, AT1G26410, AT3G26934, VSR6, AGL48, AT1G28980, CSD2, AT4G16840, AT3G48440, AT4G33060, AT4G34630, AT5G54460, AT1G26650, AT3G60790, AT1G67930, AT3G58600, AT2G36410, PR4, AGL66, AT5G65495, CNX5, AT5G44910, AT2G24130, AT4G11940, BSK7,
AT1G12990, AT2G04680, AT4G24170, AT1G08360, WAVE5, AT5G53030, AT5G44920, CP12-1, SKS6, AT5G58740, AT4G31020, AT5G37250, WRKY9, AT4G08990, AT1G53645, AT3G61545, WAKL6, AT3G19660, IRX1, EMB3123, TBL2, AT4G33080, AT3G62850, MIR158a, AT3G01331,
AT4G23460, AT4G21213, AT2G16530, AT2G33970, AT1G50180, IPP2, AT5G40980, PHB3, AT1G16100, UBC33, IOS1, ACX5, AT5G40590, AT3G27845, AT2G37780, AT4G00955, FH4, APT1, AT3G13880, MYB1, AT3G48675, ENP, MIR780, AT3G20160, AT4G32060,
AT4G33590, AT3G21620, AT1G21370, AT1G06002, AT5G52890, AT3G03500, AT3G53080, AKR4C10, AT1G04330, SUMO3, AT3G27110, AT3G17150, AT5G60320, AT3G44800, CRK27, AT5G55132, PUB22, AT3G58520, AT5G12120, MOT1, AT1G77530, CLE17, GSTZ1, AT1G20210, mMDH1,
VPS26A, AT1G45229, AT1G63070, AT5G64120, AT1G13010, NIP4;2, AT2G23450, AT3G15710, GulLO4, GLR2.4, GRP2B, RPL24A, MLO2, AT3G04220, AT1G67310, scpl1, AT3G55646, AT3G44170, AT3G28630, AT1G51860, AT1G63860, AGP2, THH1, AT4G26550, URE,
AT1G80745, AT3G47543, CSLD6, RGTB2, AT5G44550, AT1G62320, AT3G27400, AT3G14060, AT1G13310, AT4G02210, AT5G64541, AT4G37100, PIRL6, CLE6, ABCC12, AT5G26180, AT1G08845, AT1G23510, AT1G28940, CHX6A, LACS4, AT2G24693, AT1G24440, AT2G30660, AT3G63070,
ATR2, AT2G21230, CK1, AT3G50751, AT2G17525, AT5G11830, AT3G57620, SCAR4, AT5G65166, PDIL1-6, MYB98, AT4G28380, AT1G12160, AT1G49020, AT2G46620, AT4G14819, AT4G38550, SIB2, AT3G26610, IRT1, AT5G56350, AT2G39640, SAE2, AT1G56415, AT5G42440,
PRAF1, AT4G01270, AT1G72120, GCS1, AT1G11572, SYP73, AT3G59800, AT3G21940, AT3G15700, VPS46.2, PH1, AT1G14455, AT4G08691, PSAD-1, ESP, MYB4R1, AT1G31220, AT1G68872, AT1G74750, LBD35, AT5G52800, CYCB2;2, CLPP5, MES14, EDA3,
ATRBP45C, AT1G24330, AT3G17225, AT3G57280, AT2G27590, AT3G62190, AT2G47630, AT5G54220, AT5G47970, RABH1e, AT1G48200, PSK3, AT1G12211, AT1G20515, AT2G30840, AT3G49610, AT3G13800, AT1G76600, AT2G23200, AT5G36925, AT3G52060, AT3G62120, MIR391, AT1G04500, AT5G28830,
AT5G19970, CHX26, AT2G39518, AT3G61770, emb2738, LpxD1, AT1G17640, PUP8, AT3G04854, OVA5, G6PD4, HAT3, AT4G27657, CPK6, AT4G15975, AT1G54230, XTH2, AT5G19300, AT3G50160, AT3G55840, ZEU1, AT1G34570, AT2G38870, FTSH12, AT1G06840,
AT4G39230, AGD4, AT5G03380, WRKY30, SNAP33, AT3G54750, AT4G09090, AT5G48780, AT1G54445, AT3G09620, APL1, AT5G10310, AT3G58610, CEN2, AT3G53170, AT2G32380, GAUT7, CYP705A25, AT3G21970, VTC5, AT4G02200, AT3G50860, WRKY50, AT5G08695, ARFA1E,
CYP705A20, NIP5;1, AT2G27080, PP2-B6, PME44, RLP13, AT1G28990, GSTU8, AT5G37450, CARB, AT5G41170, AT5G62440, RDUF1, AT4G01740, TBL15, GA2OX4, AT4G33160, AT4G11630, AT3G01323, AT1G67820, PRP4, GER2, AT3G10195, AT5G51270, AT5G58750,
GGPS4, BSK8, KUP7, AT5G24250, cPT1, AT5G06450, AGL91, AT5G54170, AT1G78410, AT5G26290, AT5G27020, AT3G08920, AT1G48080, EXO70C2, AT2G33850, TIP1, AT1G63830, AT5G25440, AT5G51620, WRKY11, AT1G69050, UGT78D2, AT4G31460, AT1G49000, AT1G58225,
GPAT1, AT3G27420, AT4G10720, AT2G30180, AT3G09030, AT3G59320, LYM2, AT1G62301, NTMC2T6.1, PP2-B5, PRP40A, MED6, AT2G28590, AT2G39430, AT4G21720, AT5G64830, AT5G52815, ATB' GAMMA, AT2G44370, AT1G18390, DOF2, HSP17.6A, CYCT1;3, ZAC, AT1G05550,
AT1G68470, AT4G00200, AT3G08762, APO3, SCRL21, SPS1F, NRPB10, AT5G05010, AT5G03445, BASS2, ALD1, PRR1, AT1G69350, EER4, MTHFR1, AT3G17850, AT5G48657, AT4G27480, AT5G38905, AT4G23740, AT1G72110, AT4G20470, pEARLI4, AT3G02670, AT5G08450,
PUM23, CYP82C4, AT3G15480, AZG1, AT1G13680, AT2G48130, AT1G64330, AT2G35380, AT3G01590, ATSYTF, AT2G35030, AT3G61800, DAF1, AT2G27310, AT3G06880, AT5G48770, AT5G09630, AT2G25310, LUT2, AT3G06142, AT1G09195, BAP2, AT5G57500, PEPKR1, GH9B17,
NVL, CIPK22, ATMND1, AT1G33610, ATI2, CAM9, MIR829, AT1G56540, AT3G10020, AT3G47090, DFR, SWP, MORF4, AT4G10540, CYCA2;3, CAD9, TPR10, AT1G52900, AT4G24840, PGGT-I, AT5G64180, AT5G48290, AT1G15810, AT3G27416, HRS1,
HO4, AT3G54440, IAA30, LECRKA4.3, AT2G24620, RDH2, GLOX1, TRM3, AT3G10720, AT3G03280, AT2G37310, AT1G34320, AT5G67010, DPL1, AT4G01700, AT2G31335, AT1G22200, AT5G58412, AT1G30020, AT3G45440, SPHK1, NiaP, AT4G15053, AT5G10040, ENGase85A,
AT5G52390, AT3G48640, GSA2, BAG4, AT3G12040, AT4G03460, AT2G46850, AT3G24190, ACD6, GAMMA-H2AX, AT1G49920, AT2G32170, AT4G33565, AT5G66480, AT3G15430, RRS1, MIR319a, AT2G22230, AT5G50880, AT5G40981, AT2G30300, AT1G72210, AT5G64190, AT5G42330, AT5G55055,
IDD1, CYP81D8, NAC052, AT1G55700, SOFL1, AT1G45015, AT3G18640, AT1G05790, SD1-29, SCL5, OLI2, AT5G18360, RPL10B, AT1G13380, AT5G38440, AT3G52480, AT5G27495, AT1G74840, HAC4, AT1G76580, AT3G19910, PDE337, AT1G33230, AT1G63230, AT1G47497,
AT5G59700, AT3G17460, PP2C5, ERF9, AT2G40113, AT1G30700, AT3G10415, MIR870, AT3G06170, AT5G50890, AT1G06135, AT3G54520, AT1G59570, DUF4, AT1G05894, AT3G61763, AT4G24310, AT1G54240, AT5G02240, AT2G36470, RIN4, EIF3G1, MKS1, ORP4A, CRK34,
AGL57, AT1G13550, AT1G48490, AT2G01560, AT3G02840, AT3G21080, AT1G45238, AT1G29740, AT3G57960, ALB1, AT1G30757, NPR4, AT3G03160, AT4G16180, CLE43, AT2G29520, ANX1, MAPKKK14, AT4G30640, AT4G23470, AT5G64100, KU80, AT1G31390, AT1G11160, RGXT2,
PDAT, AT3G47110, AT1G57720, AT1G21928, PSAD-2, AT3G55050, AT2G01060, EXLA3, AT1G29600, AT1G09130, PTR4, AT4G22640, AT5G03320, AT1G65483, IPK1, AT2G37900, AT5G38990, AT4G24300, AT3G07510, AT5G60310, AT5G01570, CES101, AAE18, LCD, AT4G16710,
AT5G60010, AT4G33540, AT1G07485, CCR1, AT5G56610, iPGAM2, AT5G15265, AP2, ROPGEF1, AT5G37480, PEP7, AT2G28460, AT2G29065, AT1G33420, OASC, PAKRP1, AT1G26771, AT3G44700, AT1G54355, AT1G61420, AT1G51850, AT3G56320, AT5G66590, AT1G26100, AT4G27620,
RPS2, AT5G14020, AT5G54780, AT5G47730, AT1G49800, AT2G41640, AT5G50940, AT5G14495, AT5G43100, AT2G31990, EDA8, AT2G20835, AT2G47550, WOX14, ACA2, AT2G21850, MSRB2, AT3G01329, AT3G28550, AT3G01580, AT3G02242, ERO2, AT5G13950, ALAAT2, AT4G35070,
MIR166e, CYP78A8, AT3G24510, AT5G28823, AT4G15050, AT1G49290, RTL2, LCR29, AT5G38610, NAC050, AT3G01870, AT1G07160, AT5G40090, AT5G14700, AT3G57760, AT5G38270, CYP83A1, AT2G35260, AT4G38405, RNR1, AT2G19010, OASB, AT4G33985, AT1G11490, AT2G23321,
AT4G01883, AT3G52105, CAM2, AT5G44090, AUG1, AT4G20930, AT5G66390, AGL97, CYP705A28, MUR4, CYP71A25, AT3G20380, AT1G11500, SK 11, RFI2, AT1G63820, AT4G28290, AT2G39170, AT3G23390, AT3G19010, AT4G21240, AT5G37490, AT4G17690, EMB3144, CRK11,
ABCC11, GRP14, AT3G56330, MC3, NRAMP5, AT1G78780, AT1G63730, SmD3, AT1G26390, AT1G76450, AT1G66090, AT2G44578, AT3G15200, AT4G03135, AT5G50120, PAP1, AT3G15518, ENT4, AT1G68920, AT1G08340, MIR173, AT3G60290, ORP3C, AT1G17160, NGA1,
AT1G11925, RPS14, LBD1, mtHsc70-1, NP1, SCL13, AT1G70420, AT1G06790, AT4G14450, AT4G30370, AT3G08910, CRCK1, AT1G73740, AT3G45410, AT1G17860, ILL3, RAC6, AT3G21340, OTP80, AT5G45490, AT4G25030, AT5G01732, SPL1, PDLP4, AT1G80130,
AT5G24170, AKRP, AT1G18382, HEMA2, CYP82C3, AT2G46150, PLA2A, CYP71B2, AT1G24240, AT3G14470, AT1G54700, DGK2, AT1G65907, PKT4, TI1, AT3G52500, AT3G16565, AT3G50020, AT4G14390, AT5G25050, GRP19, AT4G12010, AT5G05230, AT3G44400, PER4,
AT5G58720, ABCG30, AT5G39090, AT5G23520, ATCHX8, AT5G57230, AT1G17500, AT3G10750, AT3G57790, AT2G17760, AT4G11950, AT2G39400, MEF3, AT1G21670, AT1G59865, AT3G01920, GP ALPHA 1, AT1G22550, RPM1, SOBIR1, GRX480, AT3G47800, AT3G50390, HLECRK, AT5G59490,
AT4G09120, AT2G14878, AT2G43890, AT1G14650, AT4G19925, AT2G24617, AT4G03340, AT2G24300, AT3G19663, AT4G40020, EXO70F1, ACT11, EXO70C1, DAN1, AT5G67410, AT5G10410, GH9B1, AT3G25950, S1P, AT1G47370, PMEI5, HXK2, AT5G41680, AT1G51645, AT3G19790,
GLB3, CYT1, AT1G66080, AT3G55672, WR3, AT2G26380, WRKY72, SCE1, AT4G10170, MIR393b, AT1G69160, QWRF7, AT3G50550, AT3G22020, AT5G13890, AT5G39020, EDA39, LCR38, AT1G14450, CRCK3, PES2, AT4G17280, AT4G27270, AT5G59260, AT1G24320,
DL1B, AT2G01070, LigB, VHA-E3, AT5G59350, 2A6, AT1G28830, AT2G47680, CRK18, AT1G67910, AT5G10150, AT1G28375, AT5G55150, AT3G47830, AT1G19860, AT5G12420, TT12, AT5G10695, FKF1, AT1G14260, AT5G43960, SWI3C, AT1G23840, AT5G01670, RLP38,
APRL5, AT1G17850, AT1G10300, AT1G76610, SPK1, CYP704A2, AT4G34180, AT5G67630, UBP11, PIP5K3, TBL30, AT5G57760, AT3G51440, AT4G33830, CS26, AT3G22430, MEB2, AT5G25640, AT3G18930, AT4G17998, PYD2, AT5G56560, AT1G13000, AT1G27690, AT5G44375,
AT4G14385, NTRC, AT3G51330, AT5G37485, PVA12, AT1G55535, NPY5, AT4G13690, GH9B6, CBL6, PROT2, AT5G38900, AT2G39960, PDIL1-3, AT1G48970, AT3G62510, AT5G67490, AT4G36660, AT1G52710, UVR8, AT3G29785, AT1G07473, AT5G19230, LCR59, MIR407,
AT5G03140, AT5G11970, AT4G28162, SPD1, AT1G64680, SCPL19, AT5G60250, AT1G65486, AT5G20310, AT1G02610, AT1G69660, GLR3.3, AT3G21650, BG1, IPK2a, DUR3, THO7, AT4G24320, AT2G32030, UBP21, WRKY47, AT5G39850, CRK10, AT4G23860, AT1G45242,
AT5G49920, AT5G65480, AT4G25920, AT4G16630, CAM3, BGLU27, AT3G19630, TTA1, AT1G10410, BET9, AT1G01980, CYP71A20, AT1G50720, AT2G01023, UCC2, RLP2, AT3G48180, CYP81K2, AT4G32105, SEC14, MIR779, AT4G33620, AT1G25460, SULTR1;1, AT3G26910,
MYB64, AT1G74440, WAVH2, AT2G34400, AT3G56410, GONST4, AT1G47400, PUB29, AT5G44065, AT1G26430, AT4G11930, AT5G44470, NAD-ME2, AT2G01010, VFB2, STN7, AT3G59695, MKK2, HDG7, AT1G74610, EDL3, CYCD3;3, AT3G01327, MIR773a, EXO70H1,
AT4G36500, AT1G28390, CLT1, ARFB1B, AT2G33940, PUB25, AT2G38550, ABCG42, AT1G05220, HB4, AT3G47380, NHO1, AT3G48400, AT1G30860, emb2411, AT4G05250, MIR776, AT3G57320, AT5G37210, AT3G10200, AT1G03740, AT1G61910, AT5G14730, AT1G20870, SAG20,
BCA6, AT1G28970, LCR6, AT1G15890, AT5G40540, AT1G80450, AT5G48440, RABA1b, MO1, AT1G53350, AT1G49870, LOG3, SYP125, AT4G32870, EIF3B-2, AT1G26380, AT5G19172, AT1G06923, AT5G07360, PDX2, AT1G15350, CYP705A33, ASG7, AT1G74770, AT4G40011,
AT5G41660, AT5G49555, AT4G23970, AT5G44380, AT5G60400, AT4G22470, AT5G53990, AT1G01660, AT1G28870, CNBT1, AT3G22845, AT4G17070, CYP71A26, AT1G20310, AT4G39235, AT2G21840, CXE20, ATSAC1B, AT1G06330, AT1G61770, AT1G67270, AT5G44600, AT3G54530, AT4G34550, MYB10,
AT5G46780, AT5G59270, AT5G60000, SCPL34, AT1G66780, PSY1R, CNGC17, POLA2, AT3G08600, AT2G27660, AT5G24240, AT5G15060, AT5G46510, SPL12, KAC1, AT4G28150, AT5G40100, AT3G20820, AT5G35526, AT5G23340, AT4G31930, EPF1, RPT2a, AT5G61835, BAK1,
BETAG4, AT4G14370, AT5G36930, AT5G38160, FD3, FUT10, MC2, AT5G22270, SPPL4, ABCB17, AT4G26480, AT3G29000, NCS1, WRKY8, AT3G09630, CYCB2;4, AT5G62460, MAP1B, TOP1BETA, TLP9, CARA, AT1G27170, FRS4, AT3G01820, GAMMA CAL1,
RGLG2, EMB3127, AT4G28170, AT5G55100, FRU, AT1G71691, AT1G27180, AT1G48100, AT4G02250, AL4, AT3G25400, LCR48, AT3G07200, LCR82, AT4G19220, SOT12, CAX5, AT2G42360, AT1G20380, MIR778, HMGB4, CYP708A3, CAT2, AT5G66675, AT4G09630,
NodGS, AT3G07030, AT2G30650, AT5G52270, AT5G63195, AT3G05545, AT3G04700, AT5G40860, AT1G55270, CYP721A1, HCEF1, AT4G13500, AT2G37820, AT4G20100, AT3G01740, AT5G08630, AT5G58375, NTMC2T4, AT1G28850, CYP705A13, AT3G47000, AT2G25520, AT3G20530, AT1G23560, AT4G29440,
PUP7, AT5G26760, AT3G04360, ZIP2, IWS1, AT2G39980, AT1G26690, AT2G37140, iqd21, AT5G53940, MLO15, AT1G02410, AT1G22330, NPL41, AT2G14080, PLL3, AT5G60530, IGMT1, AT3G15220, AT3G49200, AT4G38060, AT5G64850, AT1G52200, CCP3, DHAR1,
AT1G45244, AT4G32390, CHX27, AT2G31862, AT1G03440, MS2, AT1G15800, AT3G10590, AT2G21550, AT5G58784, AT1G21280, AT1G65900, AT1G07170, AT2G28970, AGP6, AT4G38410, AT4G02540, AT5G51160, TTL4, TSD2, AT5G05190, AT1G11785, AT1G11300, AT2G15670, AT3G63270,
AT1G79570, AT1G50691, RLP9, CRK19, AT1G02490, AT2G42060, AT5G22090, sks4, ALG10, NAC032, AT1G05700, AT4G31650, AT1G33600, AT5G11325, AT2G39580, IAA14, GSTT3, RK3, AT5G52820, SNOR37-2, ASG5, TPP, AT2G18420, AT3G13662, AT1G71080,
AT5G03370, AT1G72880, AT5G46960, VAP27-1, AT1G02020, AT3G10350, AT5G11250, CNGC11, AT3G52070, AT5G17720, AT3G46280, AT4G33820, AT1G60420, AT3G04600, AT1G74300, CNGC8, SUVH4, ERS, TOP3A, AT1G60900, CXE18, AT2G37440, AT1G68330, AT3G05727, AT5G64540,
UGT72B3, AT2G30850, LUL4, AT2G01740, EDS5, AT3G57460, AT2G45730, RALFL31, BETA-OHASE 1, G3Pp3, CBL7, AT4G29735, PRX52, AT1G76120, CRK13, AT3G45851, AT5G16470, AT2G30032, AT2G27320, AT3G50900, AT1G14688, AT3G16940, AT5G07150, AT1G76970, NAK,
AT1G10190, AT1G70200, GS2, ATBET12, LBD26, AT5G32450, BRIZ1, ARF3, UGT84B1, ZIP11, AGC2-1, AT5G38600, AT5G53050, CYP83B1, AT1G07476, MYB58, AT2G37975, AT2G39040, AT3G17490, UMAMIT37, AT5G27238, DDI1, AT4G17700, emb1381, AT1G03370,
AT5G11130, AT2G21010, SMZ, CESA9, LCR43, GRF7, GB1, ACLA-3, SYP111, AT1G13485, AT2G01480, EP3, AT1G61150, PEN2, CYP81D5, AT1G10850, AT1G05085, AT5G25470, HAOX1, PBCP, AT3G02010, ATL15, AT2G22880, AT2G14635, NGA2,
AT4G10500, AT3G62810, AT1G68940, AT2G44770, AT1G30630, AT1G28250, AT1G63570, OWL1, XTH12, NPC6, RSH1, OASA2, AT5G15660, KT1, AMY2, AT3G46110, AT4G16530, AT3G17070, SCRL12, AT5G38212, HIK, ATPQ, AT5G41675, UXS5, LPA1,
AT4G23520, AT4G36970, AT1G23710, AT1G13609, AT3G22060, AT4G26880, COBL7, AT1G03660, AT5G22920, AT2G35390, AT4G19520, AT2G41550, AT3G28956, AT2G43690, XBAT34, LYK4, AT1G22040, AT5G46920, SK32, BPC3, ROPGEF4, AT3G03610, AT1G21520, AT5G25422, MEE16,
GPCR, AT1G34470, AT5G41250, LUH, PSK6, AT2G34930, AT5G57010, AT3G09960, PHT4;6, AT4G22850, EXPB1, AT3G55790, ELF5A-3, SCPL49, CYP705A6, AT1G26640, AT1G34360, AT3G28958, AT5G51590, AT1G04360, AT3G16700, BFT, AT1G01100, AT4G17590, PBL1,
AT4G32924, NIP2;1, AT4G30150, AT2G39530, PA200, AT4G34880, AT1G36622, GCL2, GH3.9, AT1G03590, AT3G48710, AT5G06930, TRM18, HINT4, AT1G73020, SP1L4, AT4G09784, TMKL1, AT3G13440, MYB41, AT5G02680, AT4G00005, BZIP17, AT1G17230, AT3G03272,
AT2G40020, DLAH, PPI2, WAKL4, AT3G03828, AT4G25580, AT5G59060, AT1G28950, AT4G03443, ETG1, KAT3, AT5G02330, GEA6, AT3G53600, AT3G07540, UBP1B, AT5G48540, AT4G28703, AT3G22520, NEK4, AT5G44350, ProT3, AT1G07175, AT5G35560, AT3G03150,
GLB1, FBW2, AT1G01630, AT3G61550, AT1G44020, HVA22J, AT1G11040, AT5G16170, DRB5, AT2G37880, GER1, AT5G28320, AT1G65690, CAF1b, AT3G24610, FQR1, AT3G19800, AT5G25080, AT5G48175, AT4G16650, AT1G12938, TOM3, AT1G53635, AT1G30540, AT3G43960,
FUT6, AT1G12380, AT4G24420, AT1G69000, ECHIA, AT2G25250, CYP702A3, AT5G51420, AT3G21351, AT5G58660, TH8, AT3G58940, AT5G47740, AT1G61590, AT2G02960, TPPC, MTM2, LINC2, AT5G08460, AT5G51340, CPK30, AT2G28960, AT4G08360, WOL, AT4G20460,
AT4G09130, AT2G30220, AT2G15340, AT1G28840, UBC16, AT5G10400, AT3G55410, LOL2, LOH1, AMT1;1, NAC016, AT1G11540, FCLY, AT5G57510, AT3G18950, NUC-L2, AT4G13330, AT2G33350, CXXS1, AT5G41920, RAV2, AT2G15345, AT2G28770, AT2G32090, scpl33,
HCF153, AT1G30660, PUX2, AT4G01925, AT1G49030, PHS1, AT3G49130, AT1G11050, ADR1, AT3G56020, AT2G21480, AT1G29730, MEK1, AT2G19146, AT2G42320, AT3G28480, AT4G27300, IQD18, AT5G46915, RANBP1, AT2G43630, LSH4, emb1513, AT2G23520, HSF A4A,
EMB3137, AT3G49370, AT5G44320, ckl4, PYL3, AT3G13990, RRA3, G18F, AT4G11390, AT5G24940, APTX, AT3G45080, PER64, AT4G13550, AT5G42010, SAP10, AT1G49390, AT2G02050, AT1G73655, AT3G09470, AT5G52965, AT3G12950, AT5G37000, AT3G62988, NAC070,
AT1G64910, ABCG28, AT2G16220, AT2G02550, AT4G16235, AT5G23405, RPT6A, AT1G77770, AT1G02405, MTP11, AT5G58787, RLP52, UPL1, SAG24, AT1G24230, AT1G68110, AT1G70950, AT2G18200, IAA2, AT2G35680, AT1G56460, AT5G13970, AT1G28740, LAC10, AT3G47020,
AT1G19240, AT3G13594, AT1G60830, AT5G55980, ERD5, AT2G36440, WRKY26, AT3G42550, AT2G36600, AT5G46950, AT2G41750, AT1G10050, CYP89A2, AT1G74620, AT2G21570, XLG2, PSD1, AT2G25410, NS1, OPCL1, AT2G36550, GAUT6, AT3G61113, AT3G18620, AT3G55677,
AT1G20640, AT5G67411, AT2G43760, AT2G40995, PUP18, AT2G46535, AT4G16355, AT2G41178, AT2G39390, AT5G45000, PP2-B2, AT3G20460, AT5G66240, GATA6, AT3G19330, AT1G12760, AT5G55600, CML37, AT1G35430, GL22, AT4G39952, AT4G20920, AT3G36659, AT3G03845, AT4G11393,
AT1G47395, AT5G59990, WRKY17, AT5G34829, HCF109, RGS1, AT1G04990, AT5G62420, AT4G04972, AT2G16245, AT4G09170, AT1G34750, AT4G24090, AT1G69790, AT1G60783, GOS11, SEC, PRL, AT5G41100, PAP9, AIG2L, AT3G02430, AT2G26470, AT4G11521, SERK5,
AT3G58300, AT1G45240, SAE1A, AT5G07135, AT2G28570, AT2G33890, RBK2, AT1G61400, AT5G45780, AT5G18500, DL1, AT2G43620, AT2G40205, AT1G05950, SIG2, AT3G01230, AT1G69550, AT1G33900, AT5G56452, AT2G22370, AT5G47950, AT5G18210, AT4G11355, AT3G46310, AT5G28630,
AT5G01110, ARF1, AT3G04721, nPAP
